Organism: Caenorhabditis elegans
Source: Alliance of Genome Resources disease annotations
Evidence codes: IEA electronic annotation

Associated genes (1):
- lin-12 (lin-12/Notch intracellular domain): implicated via orthology, IEA based on NOTCH3 (Hsa)

Disease: familial partial lipodystrophy type 1
A familial partial lipodystrophy characterized by loss of adipose tissue that is confined to the extremities with normal or increased fat in other areas of the body.
Identifier: DOID:0070207
Synonyms: familial partial lipodystrophy, Kobberling type; familial partial lipodystrophy, Köbberling type; FPLD1
Parent terms: is a familial partial lipodystrophy
